Relations of Homo sapiens ENPP4 in curated interaction databases, through Pathway Commons

ENPP4 interacts with ANKH (BioGRID) [PMID 33961781]; ARHGAP18 (BioGRID) [PMID 35271311]; CANX (BioGRID) [PMID 35271311]; CLGN (BioGRID) [PMID 33961781]; CLTA (BioGRID) [PMID 35271311]; FBXO2 (BioGRID) [PMID 33961781]; IL17RC (IntAct/BioGRID) [PMID 28514442]; IPPK (IntAct/BioGRID) [PMID 28514442, 33961781]; LAMP1 (BioGRID) [PMID 35271311]; LGALS3 (IntAct/BioGRID) [PMID 26186194, 28514442, 33961781]; LGALS8 (IntAct/BioGRID) [PMID 26186194, 28514442, 33961781]; LGALS9 (IntAct/BioGRID) [PMID 26186194, 28514442, 33961781]; LMAN2L (IntAct/BioGRID) [PMID 28514442]; LPAR1 (IntAct/BioGRID) [PMID 26186194, 28514442, 33961781]; LSMEM2 (BioGRID) [PMID 33961781]; MECP2 (BIND) [PMID 14633992]; OPRL1 (BioGRID) [PMID 33961781]; RAB14 (BioGRID) [PMID 35271311]; SOX2 (IntAct/BioGRID) [PMID 26186194, 28514442]; STX12 (BioGRID) [PMID 35271311]; TMBIM6 (IntAct/BioGRID) [PMID 32296183]; TMEM147 (IntAct/BioGRID) [PMID 32296183]; TMEM59 (BioGRID) [PMID 33961781]; TRIM67 (BioGRID) [PMID 36215168]; VAMP3 (BioGRID) [PMID 35271311].